Z1.p
Caenorhabditis elegans, Alliance of Genome Resources curated wild-type expression

cell, posterior descendent of Z1.

Identifier: WBbt:0007023
Parent terms: is a post-embryonic cell

Genes expressed here (4):
- daf-3 (Smad protein daf-3): (Nematoda Life Stage, in situ reporter) PMID:9334330
- lin-26 (Transcription factor lin-26): (Nematoda Life Stage, immunohistochemistry) PMID:9671593
- nhr-25 (Nuclear hormone receptor family member nhr-25): (Nematoda Life Stage, immunohistochemistry) PMID:16890160
- pop-1 (Protein pop-1): (Nematoda Life Stage, in situ reporter) PMID:25569233
